Organism: Homo sapiens
Source: Human Phenotype Ontology gene annotations

Genes with this phenotype in their diseases (67):
- ACTA1 (actin alpha 1, skeletal muscle): congenital myopathy 2c, severe infantile, autosomal dominant (OMIM:620278, 1/1)
- ADAMTSL2 (ADAMTS like 2): geleophysic dysplasia 1 (OMIM:231050)
- ADAT3 (adenosine deaminase tRNA specific 3): Intellectual disability-strabismus syndrome (ORPHA:363528, very rare)
- ADGRG6 (adhesion G protein-coupled receptor G6): lethal congenital contracture syndrome 9 (OMIM:616503, 1/4)
- ALG3 (ALG3 alpha-1,3- mannosyltransferase): ALG3-congenital disorder of glycosylation (OMIM:601110)
- ALX3 (ALX homeobox 3): frontorhiny (OMIM:136760)
- AMER1 (APC membrane recruitment protein 1): osteopathia striata with cranial sclerosis (OMIM:300373)
- AUTS2 (activator of transcription and developmental regulator AUTS2): Autism spectrum disorder due to AUTS2 deficiency (ORPHA:352490, occasional)
- B3GALT6 (beta-1,3-galactosyltransferase 6): spondyloepimetaphyseal dysplasia with joint laxity, type 1, with or without fractures (OMIM:271640, 1/7); Ehlers-Danlos syndrome, spondylodysplastic type, 2 (OMIM:615349, 2/4)
- BCOR (BCL6 corepressor): microphthalmia, syndromic 1 (OMIM:309800)
- CAV1 (caveolin 1): Limited cutaneous systemic sclerosis (ORPHA:220402, occasional)
- CCBE1 (collagen and calcium binding EGF domains 1): Hennekam lymphangiectasia-lymphedema syndrome 1 (OMIM:235510)
- CCN2 (cellular communication network factor 2): Limited cutaneous systemic sclerosis (ORPHA:220402, occasional)
- CCN6 (cellular communication network factor 6): progressive pseudorheumatoid arthropathy of childhood (OMIM:208230); Progressive pseudorheumatoid dysplasia (ORPHA:1159, frequent)
- CCR6 (C-C motif chemokine receptor 6): Limited cutaneous systemic sclerosis (ORPHA:220402, occasional)
- CDH3 (cadherin 3): EEM syndrome (OMIM:225280)
- CNTN1 (contactin 1): Compton-North congenital myopathy (OMIM:612540)
- COG5 (component of oligomeric golgi complex 5): COG5-CDG (ORPHA:263487, occasional)
- COL11A1 (collagen type XI alpha 1 chain): fibrochondrogenesis 1 (OMIM:228520)
- COL12A1 (collagen type XII alpha 1 chain): Myopathic Ehlers-Danlos syndrome (ORPHA:536516, occasional)
- DHCR24 (24-dehydrocholesterol reductase): desmosterolosis (OMIM:602398, 1/2)
- DLG5 (discs large MAGUK scaffold protein 5): Yuksel-Vogel-Bauer syndrome (OMIM:620703, 1/2)
- ERCC6 (ERCC excision repair 6, chromatin remodeling factor): cerebrooculofacioskeletal syndrome 1 (OMIM:214150)
- EZH2 (enhancer of zeste 2 polycomb repressive complex 2 subunit): Weaver syndrome (OMIM:277590)
- FHL1 (four and a half LIM domains 1): Uruguay faciocardiomusculoskeletal syndrome (OMIM:300280)
- FLNA (filamin A): Frontometaphyseal dysplasia (ORPHA:1826, very frequent)
- FLVCR1 (FLVCR choline and heme transporter 1): posterior column ataxia-retinitis pigmentosa syndrome (OMIM:609033)
- GDAP1 (ganglioside induced differentiation associated protein 1): Charcot-Marie-Tooth disease type 4A (ORPHA:99948, frequent)
- GLI3 (GLI family zinc finger 3): Greig cephalopolysyndactyly syndrome (OMIM:175700, occasional)
- HLA-DRB1 (major histocompatibility complex, class II, DR beta 1): Limited cutaneous systemic sclerosis (ORPHA:220402, occasional)
- HNRNPA1 (heterogeneous nuclear ribonucleoprotein A1): HNRNPA1-related adult-onset distal myopathy (ORPHA:399086, frequent); distal myopathy 3 (OMIM:610099, 20/20)
- HOXD13 (homeobox D13): syndactyly type 5 (OMIM:186300)
- HSPG2 (heparan sulfate proteoglycan 2): Schwartz-Jampel syndrome type 1 (OMIM:255800)
- IL6ST (interleukin 6 cytokine family signal transducer): hyper-IgE recurrent infection syndrome 4, autosomal recessive (OMIM:618523, 1/1)
- IRF5 (interferon regulatory factor 5): Limited cutaneous systemic sclerosis (ORPHA:220402, occasional)
- KIAA0319L (KIAA0319 like): Limited cutaneous systemic sclerosis (ORPHA:220402, occasional)
- LARGE1 (LARGE xylosyl- and glucuronyltransferase 1): muscular dystrophy-dystroglycanopathy type B6 (OMIM:608840)
- MAP3K7 (mitogen-activated protein kinase kinase kinase 7): Frontometaphyseal dysplasia (ORPHA:1826, very frequent)
- MED12 (mediator complex subunit 12): FG syndrome 1 (OMIM:305450)
- MORC2 (MORC family CW-type zinc finger 2): Autosomal dominant Charcot-Marie-Tooth disease type 2Z (ORPHA:466768, frequent)
- MYBPC1 (myosin binding protein C1): arthrogryposis, distal, type 1B (OMIM:614335, 5/12)
- MYH3 (myosin heavy chain 3): Freeman-Sheldon syndrome (OMIM:193700)
- NAA10 (N-alpha-acetyltransferase 10, NatA catalytic subunit): microphthalmia, syndromic 1 (OMIM:309800)
- OCRL (OCRL inositol polyphosphate-5-phosphatase): oculocerebrorenal syndrome (OMIM:309000)
- ORC1 (origin recognition complex subunit 1): Meier-Gorlin syndrome 1 (OMIM:224690)
- PAX3 (paired box 3): Waardenburg syndrome type 3 (OMIM:148820)
- PEX5 (peroxisomal biogenesis factor 5): peroxisome biogenesis disorder 2A (Zellweger) (OMIM:214110)
- PHGDH (phosphoglycerate dehydrogenase): Neu-Laxova syndrome 1 (OMIM:256520)
- PIEZO2 (piezo type mechanosensitive ion channel component 2): Marden-Walker syndrome (OMIM:248700)
- PIGL (phosphatidylinositol glycan anchor biosynthesis class L): CHIME syndrome (OMIM:280000)
- PLEKHG5 (pleckstrin homology and RhoGEF domain containing G5): neuronopathy, distal hereditary motor, autosomal recessive 4 (OMIM:611067)
- PMP22 (peripheral myelin protein 22): Charcot-Marie-Tooth disease type 1E (ORPHA:90658, occasional)
- POR (cytochrome p450 oxidoreductase): Antley-Bixler syndrome with genital anomalies and disordered steroidogenesis (OMIM:201750)
- PQBP1 (polyglutamine binding protein 1): Renpenning syndrome (OMIM:309500)
- PTRH2 (peptidyl-tRNA hydrolase 2): Infantile multisystem neurologic-endocrine-pancreatic disease (ORPHA:456312, occasional)
- RAB23 (RAB23, member RAS oncogene family): RAB23-related Carpenter syndrome (OMIM:201000)
- ROR2 (ROR family WNT receptor 2): brachydactyly type B1 (OMIM:113000)
- SCARF2 (scavenger receptor class F member 2): van den Ende-Gupta syndrome (OMIM:600920)
- SKI (SKI proto-oncogene): Shprintzen-Goldberg syndrome (OMIM:182212, 7/37)
- SLC39A13 (solute carrier family 39 member 13): Ehlers-Danlos syndrome, spondylodysplastic type, 3 (OMIM:612350)
- TBX15 (T-box transcription factor 15): pelviscapular dysplasia (OMIM:260660)
- TGFBR2 (transforming growth factor beta receptor 2): Loeys-Dietz syndrome 2 (OMIM:610168)
- TP63 (tumor protein p63): limb-mammary syndrome (OMIM:603543)
- TPM2 (tropomyosin 2): arthrogryposis, distal, type 1A (OMIM:108120)
- TUBB3 (tubulin beta 3 class III): fibrosis of extraocular muscles, congenital, 3A, with or without extraocular involvement (OMIM:600638, occasional)
- UROS (uroporphyrinogen III synthase): congenital erythropoietic porphyria (OMIM:263700)
- WDR73 (WD repeat domain 73): Galloway-Mowat syndrome 1 (OMIM:251300)

Further genes annotated to more specific terms (233):
ACTG2, ADAMTS15, ADAMTS3, ALX1, ANO5, ANTXR2, APC2, ARID1B, ARPC4, ASXL3, BCL11A, BCR, BORCS8, CANT1, CAPN3, CASZ1, CCDC22, CDC45, CDC6, CDT1, CHRNG, CHST3, CILK1, CLCF1, COG8,
COL11A2, COL17A1, COL1A1, COL2A1, COL6A1, COL6A2, COL6A3, CRKL, CRLF1, CSGALNACT1, CTCF, CTDP1, CTSC, CUL4B, DDR2, DHODH, DLK1, DLL3, DOK7, DST, DVL1, DVL3, DYRK1A, ECE1, EFNB1,
EMG1, ERCC1, ERCC2, ERCC5, ERI1, FAT4, FBN1, FBN2, FBXO11, FBXO22, FBXO28, FBXW11, FEM1B, FERMT1, FGD1, FGFR1, FGFR3, FKTN, FZD2, GABRD, GDF5, GJA1, GLDN, GMNN, GNPNAT1,
GNPTAB, GNPTG, GON7, GPC3, GPC4, GPKOW, GTPBP2, H4C9, HACD1, HES7, HINT1, HK1, HSPB1, IDUA, IGHMBP2, INF2, IPO8, ITGA7, JARID2, KAT6B, KCNAB2, KCNK9, KDM5B, KDM5C, KIF21A,
KIF5A, KMT2A, KMT2B, KRT1, KRT14, KRT16, KRT9, L1CAM, LAGE3, LAMB3, LFNG, LIFR, LMBR1, LMNA, LMX1B, LUZP1, MAFB, MAGEL2, MAP3K20, MAPK1, MBTPS2, MED25, MEG3, MEGF10, MEGF8,
MESP2, MKS1, MMP2, MMP23B, MUSK, MYL11, MYL2, MYOD1, NALCN, NDRG1, NEDD4L, NEFL, NLRP3, NOD2, NOG, NR4A2, NSD1, NUP107, NUP133, NUP88, NXN, ORC4, ORC6, OSGEP, PDGFRB,
PDPN, PDXK, PEX1, PEX6, PLOD3, POLR3A, POLR3GL, PRDM16, PRDM5, PRG4, PRKCZ, PSMB8, PYROXD1, RAB3GAP1, RAPSN, REL, RERE, RIPPLY2, RPL10, RPL17, RTL1, RTTN, SCN4A, SELENON, SH3PXD2B,
SHH, SIGMAR1, SIN3A, SLC18A3, SLC26A2, SLC29A3, SLC35A2, SLC35A3, SMAD2, SMAD3, SMARCAD1, SMC1A, SMG9, SMOC1, SOX9, SPEN, SPTAN1, SUZ12, SVIL, SYNE1, TBC1D2B, TBR1, TBX2, TBX3, TBX6,
TCTN3, TDO2, TGDS, TGFB2, TGFB3, TGFBR1, TLK2, TMEM218, TMEM70, TNNI2, TNNT3, TOR1AIP1, TP53RK, TPM3, TPRKB, TRPS1, TRPV4, TUBA1A, TWIST2, UBA1, UBAP2L, UBE4B, UPF3B, WDR4, WNT5A,
WSB2, XPO1, XYLT1, YRDC, ZDHHC9, ZMPSTE24, ZNF407, ZNF469

Phenotype: Joint contracture of the hand
Contractures of one ore more joints of the hands meaning chronic loss of joint motion due to structural changes in non-bony tissue.
Identifier: HP:0009473
Synonyms: Contractures involving the hands; Contractures of the hands
Parent terms: is a Abnormality of the hand; is a Abnormality of upper limb joint; is a Upper-limb joint contracture
Child terms with annotated genes: Dupuytren contracture (1); Claw hand deformity (10); Finger joint contracture (260)
